Organism: Mus musculus
Source: Enrichr library ChEA 2022
Set type: target genes near binding peaks of a transcription factor in ChIP experiments
Resource: https://maayanlab.cloud/chea3/

Genes (1657):
A3galt2, Aaas, Aatf, Aatk, Abca5, Dcc, Abhd15, Abhd6, Abtb2, Acadl, Ace, Ccr10, Acot1, Acot11, Acot6, Adam11, Adam12, Adamts14, Adamts2, Adamts1, Adamts7, Adamts8, Adamtsl1, Adamtsl5, Adap2,
Adarb1, Adcy1, Adcy3, Adcy6, Adcy8, Adcyap1, Add3, Adora1, Adora2a, Adora2b, Adra1a, Adrb1, Afap1, Agap2, Ahr, Aipl1, Ajap1, Akt3, Alcam, Aldh1a3, Aldh1l2, Aldh3a1, Alox12, Alox12b, Mak,
Alx1, Alx3, Alx4, Amh, Amigo2, Amn, Ankfn1, Ankrd33b, Ankrd44, Ankrd53, Ankrd9, Ano8, Anpep, Ap1s3, Ap3m2, Apc2, App, Aqp2, Aqp5, Aqp6, Arap3, Arfgef1, Arg2, Arhgap9, Arhgef11,
Arhgef17, Arhgef19, Arl4c, Arl9, Arpc5, Art5, Artn, Arx, Asah2, Ascl1, Ascl2, Aspdh, Atf3, Atg9b, Atoh1, Atoh7, Atp1b2, Atp4a, Atp8b1, Atxn1, Auts2, Avp, B3gat2, B3gnt6, B3gnt9,
B4galnt2, Bach2, Bag2, Bahcc1, Bahd1, Barhl1, Barhl2, Barx1, Barx2, Batf3, Baz1a, Bcan, Bcl11a, Bcl11b, Bcl2, Bcl2l11, Bcl6b, Bcor, Bcr, Bdkrb2, Begain, Bend6, Best2, Bhlha9, Bhlhe22,
Bhlhe23, Bhlhe40, Bicc1, Bmi1, Bmp3, Bmp6, Bmp7, Bmpr2, Bnc2, Bok, Boll, Bspry, Bsx, Btbd17, C1ql2, C1qtnf1, C1qtnf4, C2cd4c, Cachd1, Hpca, Cacna1c, Cacna1d, Cacna1e, Cacna1g, Cacna1h,
Cacna1s, Cacna2d3, Cacnb3, Cacng2, Cacng4, Cacng6, Cadm2, Calcr, Calhm1, Camk2b, Camk2n2, Cap2, Capn12, Capn2, Caprin2, Card10, Casp8, Casz1, Cbfa2t3, Cbln2, Cbr3, Cbx2, Cbx4, Cbx8, Ccdc102a,
Ccdc121, Ccdc69, Ccdc85a, Ccdc85c, Ccdc88b, Cckbr, Ccnd2, Ccno, Ccrl2, Cd200, Cd302, Cd83, Cdc42ep2, Cdc42ep3, Cdh2, Cdh20, Cdh22, Cdh3, Cdh6, Cdh7, Cdk3, Cdk5r2, Cdkn1c, Cdkn2c, Cdr2l,
Cds1, Cdx2, Cdx4, Cebpa, Cebpe, Celf4, Celf5, Celsr2, Celsr3, Cerk, Cfap263, Cftr, Cgn, Cgrrf1, Chadl, Chd3, Chd5, Chrd, Chrm1, Chrm4, Chrna10, Chrna3, Chrna4, Chrna5, Chrnd,
Chst3, Chsy3, Ciita, Cilp2, Clcf1, Cldn6, Cldn7, Clec14a, Clip1, Clstn1, Cmtm5, Cnfn, Cnih3, Cnksr3, Cnn1, Cnnm4, Cnot8, Cntnap1, Coasy, Col19a1, Col27a1, Col2a1, Col4a3, Col4a4, Col8a2,
Comp, Corin, Coro2b, Coro6, Cplx2, Cpne5, Cpne7, Cpne9, Crabp1, Crabp2, Crct1, Creg1, Creg2, Crhbp, Crhr1, Crispld2, Crmp1, Cry1, Cryaa, Cryba2, Crybb3, Csmd1, Csmd3, Cspg5, Cthrc1,
Cul9, Cuta, Cux1, Cux2, Cxcl12, Cxcl14, Cxcl16, Cxcr4, Cxxc4, Cybrd1, Cyfip2, Cygb, Cyp1b1, Cyp26a1, Cyp26b1, Cyp26c1, Cyp27a1, Cyp27b1, Cyp46a1, Cys1, Dach1, Dact1, Dbx1, Dct, Dctn3,
Dcxr, Ddit4, Ddn, Ddr1, Dennd3, Dgkh, Dio3, Diras1, Dlg4, Dlgap1, Dlgap2, Dlk1, Dll1, Dll3, Dll4, Dlx1, Dlx2, Dlx3, Dlx4, Dlx5, Dlx6, Dmbx1, Dmrt3, Dmrta2, Dmrtb1,
Dnaja4, Dnajc22, Dner, Dnm3, Doc2a, Dock4, Dpep3, Dpf3, Dpp10, Dpp3, Dppa3, Dpysl5, Drd4, Dscaml1, Duox2, Duoxa2, Dusp15, Dusp26, Dusp4, Dusp5, Dusp8, Dusp9, Dyrk2, Eapp, Ebf1,
Ebf2, Ecel1, Edn1, Ednrb, Eef1a2, Eeig2, Efhd1, Efna1, Efna2, Efna3, Efna5, Efs, Egfr, Egr2, Egr3, Elfn1, Elfn2, Elovl3, Emb, Emid1, Emilin3, Eml6, Emx1, Emx2, En1,
En2, Eno2, Enpp1, Epas1, Hlf, Epcam, Epha10, Epha5, Epha6, Epha7, Ephb1, Epn3, Epor, Erbb2, Erbb4, Ercc1, Erp27, Espn, Esr2, Esx1, Evpl, Evx1, Evx2, Extl1, F2, Fabp5,
Fam107a, Fam110c, Fam131a, Fam131b, Fam135a, Fam135b, Fam162b, Fam163a, Fam171a2, Fam50b, Fam78a, Fam78b, Fastkd5, Fat4, Fbll1, Fbp1, Fbxl16, Fbxl7, Fbxo46, Fcrlb, Fes, Fev, Fezf1, Fezf2, Ffar2,
Fgd5, Fgf11, Fgf18, Fgf23, Fgf5, Fgf6, Fgf8, Fgf9, Fgfr2, Fgfr3, Fgfr4, Fhdc1, Fhl2, Fign, Fjx1, Fli1, Flnc, Flrt1, Flrt2, Flt1, Flywch2, Fmn2, Fndc3a, Fos, Fosb,
Fosl1, Fosl2, Foxa1, Foxa2, Foxb1, Foxc1, Foxc2, Foxd1, Foxd2, Foxd3, Foxd4, Foxe1, Foxf2, Foxg1, Foxj1, Foxl2, Foxn4, Foxp2, Foxq1, Foxs1, Frat1, Frat2, Fst, Fstl3, Fstl4,
Ftcd, Fyn, Fzd2, Fzd3, Fzd4, Fzd7, Fzd9, Gab1, Gab2, Gabra1, Gabra5, Gabrb1, Gabrb3, Gad1, Gad2, Gadd45g, Gal3st3, Galk1, Galnt6, Galp, Galr1, Galr2, Galr3, Gamt, Gas1,
Gas2l2, Gata2, Gata3, Gata4, Gata6, Gbx2, Gcgr, Gch1, Gcm2, Gcnt4, Rgs16, Gdf10, Gdf11, Gdf2, Gdf5, Gdf7, Gdnf, Gfap, Gfi1, Gfra4, Ggn, Gimap5, Gipc3, Gja1, Gjb2,
Gjc2, Glis1, Glra1, Gmppa, Gna14, Gnai1, Gnas, Gnat1, Gnaz, Gng8, Golga7b, Gp1bb, Gp5, Gpc1, Gpc6, Gpr12, Gpr153, Gpr158, Gpr25, Gpr45, Gpr6, Gpr63, Gpr68, Gpr75, Gpr88,
Gprc5c, Gprin1, Grb10, Greb1, Grem1, Grhl1, Grhl2, Gria4, Grid1, Grid2, Grid2ip, Grik1, Grik2, Grin2a, Grin2b, Grin2c, Grin3b, Grina, Grip1, Grm1, Grm2, Grm6, Grm7, Grn, Gsc,
Gsc2, Gsx1, Gsx2, Gtf2h4, Guca1a, Gulp1, Hand1, Hand2, Hapln2, Hapln4, Has1, Has2, Hecw2, Helt, Hes2, Hes3, Hes5, Hes6, Hes7, Hey1, Hey2, Heyl, Hgd, Hic1, Hipk3,
Hivep1, Hivep2, Hlx, Hmcn1, Hmx1, Hmx2, Hmx3, Hnf1b, Cpd, Hoxa10, Hoxa11, Hoxa13, Hoxa2, Hoxa3, Hoxa7, Hoxb1, Hoxb13, Hoxb2, Hoxb3, Hoxb4, Hoxb5, Hoxb6, Hoxb7, Hoxb8, Hoxb9,
Hoxc10, Hoxc11, Hoxc13, Hoxc4, Hoxc6, Hoxc8, Hoxc9, Hoxd1, Hoxd10, Hoxd11, Hoxd12, Hoxd13, Hoxd3, Hoxd4, Hoxd8, Hoxd9, Hpcal1, Hpd, Hpse2, Hr, Hrh3, Hrk, Hs1bp3, Hs3st1, Hs3st3b1,
Hs3st5, Hs3st6, Hsd17b1, Hspa1a, Hspa1b, Hspa1l, Hspa2, Hspb2, Htr1a, Htr1f, Htr3b, Htr4, Htra4, Ica1l, Icam5, Id2, Id4, Ido1, Ier5, Igf1, Igf2bp2, Igfbp3, Igfbp4, Igfbp5, Igsf8,
Ihh, Ikzf1, Ikzf4, Il10rb, Il12rb1, Il13, Il15ra, Il17d, Il17ra, Il1r1, Il1rapl2, Il1rl2, Il20ra, Il24, Ildr2, Impdh1, Ina, Inha, Inhba, Inhbb, Inpp5j, Insl3, Insm1, Insm2, Insrr,
Intu, Irf4, Irf6, Irf7, Irf8, Irs1, Irs4, Irx1, Irx2, Irx3, Irx4, Irx5, Irx6, Isl1, Islr2, Isyna1, Itga2, Itga7, Itgb3, Itprip, Jag1, Jak3, Jazf1, Jdp2, Jph1,
Kazald1, Kbtbd11, Kcna1, Kcna3, Kcnab3, Kcnb1, Kcnc2, Kcnc3, Kcnf1, Kcng1, Kcnh1, Kcnh2, Kcnh3, Kcnh5, Kcnip1, Kcnj10, Kcnj11, Kcnj2, Kcnj8, Kcnj9, Kcnk10, Kcnk13, Kcnk15, Kcnk9, Kcnn1,
Kcnn3, Kcnn4, Kcnq4, Kcnq5, Kcns1, Kcns2, Kcns3, Kctd12, Kctd15, Kdelr3, Kdm1b, Kdr, Khdrbs2, Kif12, Kif1a, Kif26a, Kif27, Kif7, Kiss1, Kiss1r, Klc3, Klf14, Klhdc7b, Klhdc8a, Klhl1,
Klhl14, Klhl30, Klhl33, Klhl36, Mafa, Kremen2, Krt1, Krt18, L3mbtl3, Lad1, Lamc2, Laptm4b, Lbx1, Lce1d, Nrl, Lfng, Lgr5, Lgr6, Lhx1, Lhx2, Lhx3, Lhx4, Lhx5, Lhx6, Lhx9,
Lims2, Lin7a, Lingo3, Lingo4, Lmo1, Lmo4, Lmx1a, Lmx1b, Lonrf3, Lox, Loxl1, Lpo, Lrrn4, Lrfn3, Lrfn5, Lrg1, Lrig3, Lrp2, Lrp4, Lrrc24, Lrrc26, Lrrc32, Lrrc38, Lrrc3b, Lrrc4c,
Lrrk1, Lrrk2, Lrrn1, Lrrn2, Lrrtm1, Lrrtm3, Lsm14b, Lsm2, Lta, Ltb, Ltbp3, Lyg2, Lyl1, Lypd1, Lypd3, Lyzl4, Lzts2, Mab21l1, Mab21l2, Maf, Mafb, Magel2, Mal, Maml3, Man1c1,
Map3k5, Map3k8, Mapk11, Mapk15, Mapk8ip2, Mapt, Mark1, Marveld2, Marveld3, Mast1, Mast3, Mast4, Matk, Matn4, Mc4r, Mdga1, Mdga2, Megf6, Mei1, Meis1, Meis2, Meox2, Mest, Metrnl, Mettl3,
Mex3d, Mfap3l, Mfsd6, Mgat4a, Mgat5b, Mixl1, Mkx, Mllt3, Mmp9, Mns1, Mnx1, Mogat1, Moxd1, Mpped1, Mpst, Mrc2, Msx2, Muc1, Mxi1, Myb, Myo5b, Myo7a, Myod1, Myog, Myoz1,
Nab1, Nacc2, Nags, Nav1, Ncan, Ncf1, Nck1, Nckap5, Ncoa1, Necab1, Nefh, Nefl, Nell2, Nenf, Neurl3, Neurod1, Neurod2, Neurod6, Neurog1, Neurog2, Neurog3, Nfam1, Nfatc1, Nfatc4, Nfia,
Nfil3, Nfkb2, Nhlh1, Nhlrc4, Nhsl1, Nin, Nipal4, Nkd1, Nkd2, Nkpd1, Nkx2-1, Nkx2-2, Nkx2-3, Nkx2-4, Nkx2-5, Nkx2-6, Nkx3-2, Nkx6-1, Nkx6-2, Nkx6-3, Nlgn2, Nlrp6, Nmbr, Nmnat2, Nog,
Myc, Nol4, Nos2, Notch3, Notum, Nova1, Npas1, Npas2, Npas3, Npas4, Npbwr1, Npdc1, Npffr1, Nphs2, Npnt, Npr3, Nptx2, Npw, Nr2e1, Nr2f1, Nr2f2, Nr2f6, Nr3c1, Nr4a2, Nr4a3,
Nr5a1, Nrarp, Nrbp2, Nrg2, Nrgn, Nrn1, Nrp2, Nrtn, Nsg1, Ntf3, Ntn1, Ntn4, Nudt14, Nxnl1, Nxph1, Nxph3, Nxph4, Obsl1, Odf1, Olfml2b, Olig1, Olig2, Olig3, Onecut1, Onecut2,
Onecut3, Optc, Id3, Osbpl8, Osm, Osr1, Osr2, Otop1, Otop3, Otp, Otx1, Otx2, Ovol1, Ovol2, P2rx5, P4ha2, Pabpn1l, Pacsin1, Paip1, Pam, Papln, Paqr4, Paqr8, Pard3b, Pard6g,
Parp14, Pax1, Pax2, Pax3, Pax5, Pax6, Pax7, Pax9, Pbx1, Pcdh1, Pcdh10, Pcdh11x, Pcdh17, Pcdh20, Pcdh8, Pcdh9, Pcdha1, Pcdha12, Pcdha3, Pcdha5, Pcdha9, Pcdhac2, Pcdhb14, Pcdhb16, Pcdhb2,
Pcdhb3, Pcdhb5, Pcdhb7, Pcdhga12, Pcdhgb1, Pcdhgb2, Pcdhgb5, Pcdhgb6, Pcdhgb7, Pcp4l1, Pdcd2, Pde10a, Pde1b, Pde1c, Pde8b, Pdgfra, Pdlim2, Pdx1, Pdzrn3, Per2, Perp, Pfn3, Pglyrp2, Pgm5, Phf13,
Phf21b, Phldb1, Phlpp1, Phospho1, Phox2a, Phox2b, Pi16, Pigm, Pigz, Pik3ap1, Pik3c2b, Pik3c3, Pik3r5, Pitpnm1, Pitx1, Pitx2, Pkdcc, Pkdrej, Pklr, Pknox2, Pkp1, Pkp3, Plcl1, Pld5, Plec,
Plek2, Plekhg4, Plekhg6, Plekhh3, Plekho1, Plvap, Plxna2, Plxnc1, Plxnd1, Pmaip1, Pmfbp1, Podxl, Popdc3, Pou3f1, Pou3f2, Pou3f3, Pou4f1, Pou4f2, Pou4f3, Pou6f1, Ppara, Ppargc1b, Ppfia2, Ppm1e, Ppm1h,
Ppm1l, Ppp1r14c, Ppp1r16b, Ppp1r1b, Ppp1r3g, Ppp1r9b, Ppp3cc, Ppp4r4, Ppt2, Prdm12, Prdm13, Prdm16, Prdm6, Prdm8, Prex2, Prickle1, Prima1, Prkag3, Prkar2b, Prkce, Prkch, Prkd1, Rax, Prlr, Prm1,
Prmt8, Proc, Prokr1, Prom1, Prox1, Prph, Prr15, Prr16, Prr7, Prrt1, Prrt3, Prrx1, Prss16, Psd, Psmb11, Pstpip2, Ptch1, Ptchd1, Ptchd3, Ptf1a, Ptgdr, Ptger1, Ptger2, Ptger3, Ptger4,
Pth1r, Pth2, Pth2r, Ptn, Ptp4a3, Ptpn14, Ptpn18, Ptprb, Ptprn, Ptprn2, Ptprs, Ptprt, Ptpru, Ptx3, Pwwp2b, Pmp22, Rab15, Rab20, Rab32, Rab37, Rab3ip, Rab40b, Rac3, Rai1, Ramp1,
Rapgef4, Rasd1, Rasgef1c, Rasgrp2, Rasl10b, Rassf1, Rassf3, Rassf5, Rb1, Rbm28, Rbm38, Rbm47, Rbp1, Rbpjl, Rcsd1, Rd3, Rel, Rem1, Rem2, Repin1, Rfx4, Rfx6, Rfx8, Rfxap, Rgl1,
Rgmb, Rgs10, Rgs11, Rgs17, Rgs2, Rgs20, Rgs6, Rgs7, Rgs7bp, Rgs8, Rhbdf1, Rhbdl3, Rhd, Rhobtb1, Rhoj, Rims1, Rims4, Rnf144a, Rnf152, Rnf180, Rnf182, Rnf207, Rnf220, Rnf39, Rnpepl1,
Robo3, Rph3a, Rpp21, Rprm, Rprml, Rps26, Rps6ka4, Rragd, Rrs1, Rspo1, Rspo2, Rspo3, Rtbdn, Rtkn, Rtn4rl1, Rtn4rl2, Rusc1, Rxra, Rxrg, Ryr2, Cabp1, S1pr5, Sack1f, Sack1h, Sall2,
Sall3, Samd14, Sarm1, Satb1, Satb2, Scaf1, Scarf2, Sccpdh, Scin, Scml4, Scn5a, Scrt1, Scrt2, Scube3, Scx, Sdc1, Sdk2, Sec13, Sec14l2, Sec22b, Sec61g, Sema4c, Sema5a, Sema5b, Sema6a,
Sema6b, Sema6c, Serinc2, Serpine2, Serpinf2, Serpinh1, Sertad4, Sez6, Aig1, Sfi1, Sfmbt1, Sfmbt2, Sfrp2, Sfrp5, Sp5, Sfxn3, Sgcd, Sgcz, Sgk3, Sgpp1, Sgpp2, Sh2b2, Sh2d5, Sh3bp5, Sh3rf3,
Shd, Shisa2, Shisa4, Shisa6, Shisa9, Shkbp1, Shmt2, Shox2, Shroom1, Siah2, Sidt1, Siglec15, Sim1, Sim2, Sipa1, Six1, Six2, Six6, Slc10a4, Slc12a5, Slc14a1, Slc16a11, Slc16a14, Slc16a8, Slc16a9,
Slc17a6, Slc17a7, Slc18a3, Slc1a3, Slc22a17, Slc22a7, Slc24a4, Slc25a4, Slc26a4, Slc2a12, Slc30a10, Slc32a1, Slc35e4, Slc35f1, Slc39a14, Slc40a1, Slc41a2, Slc43a1, Slc43a3, Slc44a5, Slc47a1, Slc4a1, Slc5a8, Slc67a1, Slc6a11,
Slc6a3, Slc6a4, Slc6a5, Slc7a14, Slc9a2, Slc9a3, Slco4a1, Slco5a1, Slfn5, Slit1, Slit2, Slit3, Slitrk3, Slitrk5, Smarcd3, Smoc1, Smpdl3a, Smug1, Snai3, Sncaip, Sned1, Sntb1, Sntg1, Snx20, Socs2,
Sod3, Sohlh2, Sorbs3, Sost, Sostdc1, Sox1, Sox11, Sox13, Sox14, Sox17, Sox2, Sox21, Sox3, Sox30, Sox4, Sox6, Sox7, Sox8, Sox9, Sp6, Sp7, Sp8, Sp9, Spata20, Spata3,
Spef1, Sphk1, Spmip8, Spns2, Spock1, Spock2, Srf, Ssbp2, Sstr1, Sstr2, St6gal1, St6gal2, St6galnac2, St8sia4, Stac2, Stat5a, Stau2, Stc2, Stk10, Stk39, Strn, Strn4, Stx11, Stxbp1, Stxbp5,
Stxbp6, Susd4, Sv2c, Syne2, Synj2, Synpo, Syt1, Syt17, Syt2, Syt6, Tacr2, Tacstd2, Tada1, Taf7l, Tal1, Tanc2, Tap2, Tbc1d30, Tbr1, Tbx15, Tbx18, Tbx2, Tbx20, Tbx21, Tbx4,
Tbx5, Tbxa2r, Tbxas1, Tc2n, Tcerg1l, Tcf21, Tcf7, Tcf7l2, Tchh, Tcp11, Tdrd5, Tdrd6, Tekt5, Tektl1, Tgfb1i1, Tgfb2, Tgfb3, Tgfbi, Tgfbr1, Th, Thbd, Thy1, Tie1, Tigd5, Tinagl1,
Tll2, Tlr9, Tlx1, Tlx3, Tmeff2, Tmem119, Tmem121, Tmem125, Tmem132e, Tmem151a, Tmem151b, Tmem158, Tmem161a, Tmem163, Tmem169, Tmem171, Tmem174, Tmem191, Tmem196, Tmem215, Tmem229a, Tmem26, Tmem278, Tmem59l, Tmem63a,
Tmem98, Tmie, Tmprss9, Tmtc2, Tnfaip2, Tnfrsf11a, Tnfrsf13b, Tnfrsf18, Tnfrsf19, Tnfrsf25, Tnnc2, Tnxb, Tob2, Tom1l1, Tor3a, Tox, Tox2, Tpbg, Tph1, Tph2, Tpm1, Tpm2, Tpst2, Trabd, Traf3,
Trhde, Trib2, Trim46, Trim47, Trim58, Trim67, Trim68, Trim72, Trim9, Trio, Trnp1, Trpm2, Tsga13, Tshr, Tshz2, Tshz3, Tspan12, Tspan4, Tspan7, Ttbk1, Ttc39a, Ttc9, Ttc9b, Ttll8, Tulp1,
Twist1, Twist2, Ubb, Ube2e1, Ube2m, Ube2ql1, Ubtd2, Ucn, Ucp3, Uhrf2, Ulk2, Unc5a, Unc5b, Unc5d, Unc80, Unc93b1, Uncx, Urgcp, Ush1g, Usp43, Usp44, Uts2r, Vash1, Vash2, Vat1l,
Vav1, Vav3, Vax1, Vcan, Vgf, Vgll2, Vldlr, Vsig8, Vsnl1, Vstm2a, Vstm2b, Vstm2l, Vsx2, Wiz, Wnk2, Wnk4, Wnt1, Wnt10a, Wnt10b, Wnt11, Wnt2b, Wnt3, Wnt3a, Wnt5a, Wnt6,
Wnt7b, Wnt8a, Wnt9a, Wscd1, Wscd2, Wt1, Xkr4, Yaf2, Ybx2, Zap70, Zbtb16, Zbtb33, Zbtb46, Zbtb7c, Zdbf2, Zdhhc22, Zdhhc23, Zeb2, Zfhx4, Zfp30, Zfpm2, Zfr2, Zhx2, Zhx3, Zic1,
Zic2, Zic4, Zmiz1, Znrf3, Znrf4, Zswim6

Gene list: SUZ12 27294783 Chip-Seq ESCs Mouse
Study: PMID:27294783
